Organism: Homo sapiens
Source: Orphanet rare diseases and associated genes

Associated genes (1):
- ADAMTSL1 (ADAMTS like 1): disease-causing germline mutation(s), PMID:28722276

Disease: Microcephaly-facial dysmorphism-ocular anomalies-multiple congenital anomalies syndrome
A rare genetic disease characterized by a highly variable phenotype comprising ocular anomalies (congenital glaucoma, myopia, retinal detachment, and/or Axenfeld-Rieger anomaly), congenital hypothyroidism, hearing loss, microcephaly, dental defects, kidney anomalies, cerebrovascular anomalies, and distal limb anomalies. Dysmorphic facial features may include square face with prominent jaw, broad flat nasal bridge, short philtrum, and prominent ears.
Identifier: ORPHA:521445
Parent terms: is a Rare syndromic genetic deafness; is a Genetic neurovascular malformation; is a Neurovascular malformation
